Organism: Caenorhabditis elegans
Source: Gene Ontology annotations
Aspect: cellular component
Evidence codes: EXP inferred from experiment; IBA biological aspect of ancestor; IEA electronic annotation; ISS sequence or structural similarity

Genes annotated directly (7):
- tfg-1 (Protein tfg-1): located in, EXP PMID:21478858; IEA
- gna-2 (glucosamine-phosphate N-acetyltransferase): located in, ISS PMID:15105376
- sft-4 (Surfeit locus protein 4 homolog): is active in, IBA | located in, ISS PMID:8816471
- gbf-1 (Golgi-specific brefeldin A-resistance guanine nucleotide exchange factor 1 homolog): located in, EXP PMID:23840591; IEA
- yif-1 (Protein YIF1): is active in, IBA | located in, IEA
- sec-16A.1 (Protein transport protein sec-16A.1): located in, EXP PMID:23840591; IEA
- ile-1 (L-type lectin-like domain-containing protein): is active in, IBA | located in, IEA

Genes annotated directly: is active in, IBA (16):
- C26C6.9 (GOLD domain-containing protein)
- copg-1 (Coatomer subunit gamma;putative coatomer subunit gamma)
- erp-44.1 (Thioredoxin domain-containing protein)
- erp-44.2 (Endoplasmic reticulum resident protein 44.2)
- erp-44.3 (Thioredoxin domain-containing protein)
- ile-2 (L-type lectin-like domain-containing protein)
- nucb-1 (NUCB1-like N-terminal domain-containing protein)
- sel-9 (Suppressor/enhancer of lin-12 protein 9)
- T02E1.7 (surfeit locus protein 4)
- tmed-1 (GOLD domain-containing protein)
- tmed-10 (GOLD domain-containing protein)
- tmed-12 (GOLD domain-containing protein)
- tmed-13 (GOLD domain-containing protein)
- tmed-3 (GOLD domain-containing protein)
- tmed-4 (GOLD domain-containing protein)
- Y47G6A.7 (Sugar phosphate transporter domain-containing protein)

Further genes annotated to more specific terms (7):
- ergi-2
- trpp-5 (Trafficking protein particle complex subunit 5)
- R07E5.19 (Vacuolar ATPase assembly integral membrane protein VMA21 homolog)
- ergi-1
- ergi-3
- mppe-1 (Metallophosphoesterase 1 homolog)
- obr-4 (Oxysterol-binding protein)

GO term: endoplasmic reticulum-Golgi intermediate compartment
A complex system of membrane-bounded compartments located between endoplasmic reticulum (ER) and the Golgi complex, with a distinctive membrane protein composition; involved in ER-to-Golgi and Golgi-to-ER transport.
Identifier: GO:0005793
Synonyms: EGTC; endoplasmic reticulum-Golgi transport container; ER-Golgi intermediate compartment; ER-Golgi transport container; ERGIC; pre-Golgi intermediate compartment
Parent terms: is a intracellular membrane-bounded organelle; part of cytoplasm
Child terms with annotated genes: endoplasmic reticulum-Golgi intermediate compartment membrane (7); TRAPPI protein complex (1)
